Organism: Homo sapiens
Source: miEAA, miRPathDB GO Biological process mature

microRNAs (5):
hsa-miR-187-3p, hsa-miR-503-3p, hsa-miR-6070, hsa-miR-21-5p, hsa-miR-145-5p

microRNA set: isotype switching
